Organism: Saccharomyces cerevisiae S288C
Source: Saccharomyces Genome Database phenotype annotations

Genes whose perturbation gives this phenotype (1):
- SDH8 (Sdh8p): null, classical genetics, nonfermentable carbon sources PMID:24954416

Phenotype: oxidative stress resistance: decreased (glycerol | paraquat)
Parent terms: is a oxidative stress resistance: decreased
